Organism: Homo sapiens
Source: miEAA, miRTarBase mature

microRNAs (32):
- hsa-miR-6809-3p
- hsa-miR-1229-3p
- hsa-miR-6887-3p
- hsa-miR-8485
- hsa-miR-6749-3p
- hsa-miR-6784-3p
- hsa-miR-466
- hsa-miR-204-5p
- hsa-miR-511-3p
- hsa-miR-4789-3p
- hsa-miR-6792-3p
- hsa-miR-6795-3p
- hsa-miR-493-5p
- hsa-miR-4691-5p
- hsa-miR-16-5p
- hsa-miR-3941
- hsa-miR-6862-3p
- hsa-miR-223-5p
- hsa-let-7c-5p
- hsa-miR-211-5p
- hsa-miR-362-3p
- hsa-miR-496
- hsa-miR-329-3p
- hsa-miR-6833-3p
- hsa-miR-4643
- hsa-miR-6511a-3p
- hsa-miR-4768-5p
- hsa-let-7b-5p
- hsa-miR-603
- hsa-miR-6832-3p
- hsa-miR-4753-3p
- hsa-miR-6511b-3p

microRNA set: WDR3
